Organism: Xenopus tropicalis
Source: Gene Ontology annotations
Aspect: biological process
Evidence codes: IBA biological aspect of ancestor

Genes annotated directly (2):
- arl13a (ARF like GTPase 13A): involved in, IBA
- arl13b (ARF like GTPase 13B): involved in, IBA

GO term: receptor localization to non-motile cilium
A process in which a receptor is transported to, or maintained in, a location within a non-motile cilium.
Identifier: GO:0097500
Parent terms: is a protein localization to non-motile cilium; is a protein localization to ciliary membrane
